Gene set: Medial cortex
Species: Homo sapiens
Database: Enrichr library Jensen COMPARTMENTS
Set type: proteins located in a subcellular compartment
Resource: http://compartments.jensenlab.org/

Genes (66):
CLASRP, GRM2, NLRC4, TBR1, PSTPIP1, NR2F6, SCG2, CALB1, FOXP4, NR2F2, IGFBP7, NPY, NR4A1, NLRP1, GABRA4, LIPN, FMN1, PLK1, GABARAPL2, DYRK1A, WEE1, ADAM2, LTB4R, CHL1, CIART,
FGFR3, MCF2, NCAM1, RELN, FOXP2, DPYSL3, GNG7, ARHGAP4, EMX1, PLIN1, HOPX, SOST, CDR2, FOXP1, OLIG2, SIRT1, EMX2, NPFF, HAND2, MOB2, NKX2-1, DMP1, OPRM1, FAM111A, AIM2,
CALB2, UNC45B, PVALB, AP5B1, SST, DGAT2L6, RBFOX3, TAC4, RTN4, GRIK4, ADAMTS1, CDR1, LEF1, ANLN, CTBP1, NOTCH1
